Organism: Candida parapsilosis CDC317
Source: Gene Ontology annotations
Aspect: molecular function
Evidence codes: IEA electronic annotation

Genes annotated directly (1):
- YCF1 (ATP-binding cassette glutathione S-conjugate transporter): enables, IEA

GO term: ABC-type phytochelatin transporter activity
Enables the directed movement of a phytochelatin from one side of a membrane to the other. Phytochelatins are a group of peptides that bind metals (Cd, Zn, Cu, Pb, Hg) in thiolate coordination complexes.
Identifier: GO:0044604
Synonyms: ABC-type phytochelatin transmembrane transporter activity
Parent terms: is a ABC-type transporter activity
